fibroblast, palatine tonsil
Homo sapiens, Human Reference Atlas ASCT+B tables

Located in: diffuse lymphoid tissue
Organ: palatine tonsil

Protein markers (6):
KRT18, KRT19, KRT8, Vimentin, KRT7, Desmin
